# protein-folding chaperone binding

Organism: Candida tropicalis MYA-3404
Source: Gene Ontology annotations
Aspect: molecular function
Evidence codes: IEA electronic annotation

Binding to a chaperone protein, a class of proteins that bind to nascent or unfolded polypeptides and ensure correct folding or transport.

Genes annotated directly: enables, IEA (7):
AHA1, CTRG_01083, CTRG_03849, HCH1, JEM1, MGE1, SNL1

Identifier: GO:0051087
Synonyms: chaperone protein binding
Parent terms: is a protein binding
